Organism: Homo sapiens
Source: Harmonizome dataset CTD Gene-Disease Associations
Set type: disease
Association: gene-disease associations by manual literature curation
Measurement: association by literature curation

Genes (38):
- ALPL (alkaline phosphatase, biomineralization associated)
- AHSG (alpha 2-HS glycoprotein)
- GALNT3 (polypeptide N-acetylgalactosaminyltransferase 3)
- SLC22A6 (solute carrier family 22 member 6)
- SPN (sialophorin)
- SPP1 (secreted phosphoprotein 1)
- BGLAP (bone gamma-carboxyglutamate protein)
- CCL2 (C-C motif chemokine ligand 2)
- CASP3 (caspase 3)
- FCGR1A (Fc gamma receptor Ia)
- FGF23 (fibroblast growth factor 23)
- LY86 (lymphocyte antigen 86)
- POMC (proopiomelanocortin)
- COL1A1 (collagen type I alpha 1 chain)
- LSP1 (lymphocyte specific protein 1)
- C6 (complement C6)
- PTPN6 (protein tyrosine phosphatase non-receptor type 6)
- MMP2 (matrix metallopeptidase 2)
- MMP9 (matrix metallopeptidase 9)
- TIMP1 (TIMP metallopeptidase inhibitor 1)
- RIPK3 (receptor interacting serine/threonine kinase 3)
- NOTCH1 (notch receptor 1)
- ITGB1 (integrin subunit beta 1)
- ITGB2 (integrin subunit beta 2)
- IL1B (interleukin 1 beta)
- IL18 (interleukin 18)
- CTC1 (CST telomere replication complex component 1)
- JAK2 (Janus kinase 2)
- EPO (erythropoietin)
- PYCARD (PYD and CARD domain containing)
- DMD (dystrophin)
- COL18A1 (collagen type XVIII alpha 1 chain)
- LCN2 (lipocalin 2)
- KL (klotho)
- TGFB1 (transforming growth factor beta 1)
- MGP (matrix Gla protein)
- CDKN1B (cyclin dependent kinase inhibitor 1B)
- PTH (parathyroid hormone)

Set: Calcinosis
A calcium metabolism disease that is the result of the formation of calcium deposits in any soft tissue. (Human Disease Ontology, DOID_182)
Link: http://ctdbase.org/detail.go?type=disease&acc=MESH:D002114
